Organism: Homo sapiens
Source: miEAA, miRTarBase mature

microRNAs (1):
hsa-miR-141-3p

microRNA set: STAT4
